proton-transporting ATP synthase complex
Canis lupus familiaris, Gene Ontology annotations

A proton-transporting two-sector ATPase complex that catalyzes the phosphorylation of ADP to ATP during oxidative phosphorylation. The complex comprises a membrane sector (F0) that carries out proton transport and a cytoplasmic compartment sector (F1) that catalyzes ATP synthesis by a rotational mechanism; the extramembrane sector (containing 3 a and 3 b subunits) is connected via the d-subunit to the membrane sector by several smaller subunits. Within this complex, the g and e subunits and the 9-12 c subunits rotate by consecutive 120 degree angles and perform parts of ATP synthesis. This movement is driven by the hydrogen ion electrochemical potential gradient.

Identifier: GO:0045259
Synonyms: F1-F0 complex; hydrogen-translocating F-type ATPase complex; hydrogen-transporting ATP synthase complex
Parent terms: is a proton-transporting two-sector ATPase complex; is a cation channel complex; is a respiratory chain complex; is a catalytic complex
Aspect: cellular component
Evidence codes: IBA biological aspect of ancestor; IEA electronic annotation; ISS sequence or structural similarity

Genes annotated directly (3):
- ATP5F1B (ATP synthase F1 subunit beta): part of, IEA; ISS
- ATP6 (ATP synthase F0 subunit 6): part of, IEA; ISS; IBA
- ATP8 (ATP synthase F0 subunit 8): part of, IEA; ISS; IBA

Genes annotated directly: part of, IEA (12):
- A0A8I3MA15
- A0A8I3PM93
- A0A8I3PXG0
- A0A8I3S1H3
- A0A8I3S4V2
- A0A8I3SBB6
- ATP5F1A (ATP synthase F1 subunit alpha)
- ATP5F1C (ATP synthase F1 subunit gamma)
- ATP5F1E (ATP synthase F1 subunit epsilon)
- ATP5PF (ATP synthase peripheral stalk subunit F6)
- ATP5PO (ATP synthase peripheral stalk subunit OSCP)
- LOC102156885 (ATP synthase subunit g, mitochondrial-like)

Genes annotated directly: part of, IBA (10):
A0A8I3PUD1, A0A8I3MB71, ATP5MJ, A0A8I3N4Z7, LOC102156136, A0A8I3MKT0, ATP5MK, A0A8I3N0R2, A0A8I3NYX1, LOC608048

Genes annotated directly: part of, IBA; IEA (8):
ATP5MG, LOC119866701, LOC119872230, LOC100855425, LOC100683222, ATP5ME, LOC102154486, A0A8I3Q3V2

Genes annotated directly: part of, IEA; IBA (36):
A0A8I3N318, A0A8I3N496, A0A8I3N5P6, A0A8I3NMI0, A0A8I3NQ83, A0A8I3NTN5, A0A8I3NUP2, A0A8I3NZZ6, A0A8I3P208, A0A8I3P3A2, A0A8I3P5G0, A0A8I3P7K9, A0A8I3P9E7, A0A8I3PC93, A0A8I3PFP3, A0A8I3PYV1, A0A8I3Q3L5, A0A8I3Q3T4, A0A8I3QA49, A0A8I3RTP7, A0A8I3RUV0, A0A8I3RXW2, A0A8I3RYY3, A0A8I3RZC5, A0A8I3RZX0,
ATP5F1D, ATP5MC1, ATP5MC2, ATP5MC3, E2RHH8, LOC100685007, LOC102151342, LOC102154372, LOC119867101, LOC482600, LOC610725
